# Imagination

Organism: Homo sapiens
Source: Harmonizome dataset HuGE Navigator Gene-Phenotype Associations
Set type: phenotype
Association: gene-phenotype associations by automated GWAS curation
Measurement: genetic association by text-mining

Genes (10):
ANKK1, APOE, AR, COMT, DRD1, DRD2, DRD4, LRRK2, MAPT, RGS2
